Organism: Homo sapiens
Source: Harmonizome dataset Tabula Sapiens Gene-Cell Associations
Set type: cell type
Association: gene-cell type associations by differential expression of gene across cell types
Measurement: gene expression by RNA-seq

Genes (100):
IL13, TPM1, HBA2, HBA1, EHHADH, CYP2E1, APOA1, SLC22A1, APOC1, GSTM3, CPS1, ALDOB, HPX, FDX1, ORM1, HOPX, MDH1, APOB, COL1A1, PLG, CCDC80, CFHR2, C4BPA, ALB, FTL,
MT1G, KRT1, SLC38A4, ORM2, SUCLG1, AZGP1, FGL1, HPD, SERPINA1, MOXD1, CADPS, CYP3A4, PPP1R14A, VTN, TAGLN, APOH, AGXT, CLU, LDHB, FGA, GCSH, ACAA2, AMBP, ITIH3, MGP,
FSTL1, APOC3, COX7B, FGB, KNG1, BEX4, BGN, TYROBP, GCAT, NPC2, HPGD, FCER1G, FHL2, IL33R, GATA2, SERPINF1, ANXA1, TPI1, COL6A3, COL3A1, ALOX5AP, IDH2, COL6A2, SPTSSA, DCN,
CP, NT5DC2, HAS2, KRT8, PEBP1, LAMTOR5, RARRES1, FGG, COX6B1, SOX4, CAMTA1, SERPING1, ADH1B, C3, SLC25A37, LGALS1, COX8A, LDHA, CD83, SLC18A2, SLC25A3, VDAC1, COL1A2, CFH, COX7C

Gene set: Liver-neutrophil
neutrophil from liver associated with CL_0000775 (Tabula Sapiens)
